Relations of Homo sapiens FGFR4 in MSigDB transcription factor motif sets, through Pathway Commons

FGFR4 has its expression controlled by ETS1; ETS2; GFI1; HNF1A; PAX4; POU3F2; TEAD1.